Organism: Homo sapiens
Source: miEAA, GO Annotations indirect mature

microRNAs (17):
hsa-let-7a-5p hsa-miR-885-5p hsa-miR-16-5p hsa-miR-101-3p hsa-miR-186-5p hsa-miR-664b-3p hsa-miR-23b-3p hsa-let-7c-5p hsa-miR-6504-3p hsa-miR-4699-3p hsa-let-7b-5p hsa-miR-26b-5p hsa-miR-579-3p hsa-miR-582-5p hsa-miR-549a-3p hsa-miR-424-5p hsa-miR-1-3p

microRNA set: positive regulation of MDA-5 signaling pathway (GO:1900245)
